regulation of lymphocyte chemotaxis (GO:1901623)
Mus musculus, miEAA, GO Annotations indirect mature

microRNAs (11):
mmu-miR-665-3p, mmu-miR-10b-5p, mmu-miR-1195, mmu-miR-339-5p, mmu-miR-3089-5p, mmu-miR-706, mmu-miR-1199-5p, mmu-miR-804, mmu-miR-1192, mmu-miR-495-3p, mmu-miR-10a-5p
